ZNF138 (zinc finger protein 138)
Homo sapiens, ChEA3 tissue library, all tissues

Content: genes co-expressed with the factor in samples of this tissue

Co-expressed genes (300):
SRP9, CETN3, MLLT11, CXADR, PTP4A1P3, GSTA4, AC002400.1, YWHAQ, RO60, UBE2E3, MMADHC, EIF1B, OLA1, NREP, UBE2V2, SUMO2, SLC16A14, GNG2, ATAT1, HNRNPDL, WSB1, CALM2, NAP1L3, GET1, FNBP1L,
MYADML, RCN2, CTD-3233P19.8, TUBA1A, JPT1, MIMS1, CBX5, SIKE1, GTF2A2, MAP9, YAE1, RP11-508N12.3, REEP1, PCDHB2, ZNF730, KLHL7, SRSF6, ZFAND6, SEPTIN7, NHLRC2, MARCHF6, C18orf32, CD200, BTF3L4, RAB1A,
ZFP69B, AC073476.1, RCHY1, CTC-338M12.13, PFN2, SLC39A10, UBE2D1, MTERF3, PTBP2, WNK3, ZNF738, SARAF, TET1, CNTNAP2, RP11-454P7.1, RAP1GDS1, CRMP1, HDAC2, STRAP, STMN1, TUBB2A, ORC3, ZNF649, ZNF253, CRYZL1,
SSBP2, RTN1, ZNF195, FKBP3, TUBB2B, SKP1, RNF2, C8orf88, TRIM36, TMSB15A, RARS2, ZFP1, FAM171B, BLCAP, SRP14, ZNF569, CCDC90B, PDE1A, SUMO1, VBP1, ZNF714, SKA2, HAUS1, TPRKB, TIA1,
HSDL1, SOX11, GABARAPL2, ZC2HC1A, TRAM1L1, ATXN7L3B, PAIP2, UBE2N, PGAP1, ANKRD46, SAMD7, FXYD6, CTB-50E14.5, PSPHP1, DDX5, MORF4L1, POLR2K, GABRA3, NUDT21, MSANTD3-TMEFF1, FZD3, SSB, MOB4, SCOC, CEP57L1,
PHYHIPL, ENOPH1, SMARCE1, TUBB3, AF224669.3, SNRPE, IFT52, RP5-875O13.6, EEF1E1, COXFA4, TUBB2BP1, MRPL42, WDR47, HMGB1, ARMH4, ZNF112, RBBP4, VEZT, EXOC5, ATAD1, HNRNPH2, ZNF92, DCTN6, ZNF708, ZNF254,
NAE1, CDH8, BNIP3, DIXDC1, LSM5, TPGS2, VTA1, ZNF300, MSH2, HACD3, WDCP, PROKR2, TCEAL8, MTF2, HIGD1A, CD24, ZNF501, SUGT1, SCHIP1, THYN1, PPAT, HSPA13, TRO, NUDT11, GDAP1,
SNRPN, VSTM2A, BEX3, GGPS1, BRD3, AASDHPPT, RP11-219I21.1, CCDC112, SLC38A6, PDS5B, THAP9, TAF7, EID1, PCDHA11, PSMD10, TCEAL7, MACROH2A2, MSMO1, HMGN3, STARD3NL, MTRNR2L12, BEX4, CCP110, BAG4, H3-3A,
TIMCC, PSMA3, SPCS2, TRMT11, PJA1, HSF2, NDUFC1, COPS8, WASF1, ZNF454, KLHL28, RAB18, PCMT1, SMARCA5, RAB6A, RSPRY1, RAMAC, ZNF677, KHDRBS2, C18ORF21, KIFAP3, FANCL, H2AZ1, ZFP82, IDI1,
RP11-382D8.3, RPL12P39, TMSB15B, H3-3B, FANCF, CCNG1, DTD1, AP1S2, CDH2, DPYSL5, RHOT1P3, CCSER1, AHCYP2, ANP32E, RAN, KIF3A, RP11-927P21.8, SUB1, INA, FER, VMA21, MROH9, KIAA1586, ENAH, ZNF585A,
SVBP, PSMC1P1, SLC6A15, PTGES3, ZNF232, JAKMIP2, EIF4E, RSL24D1, CCNJ, FEZ1, ZBED11, RP11-301G21.1, ATF7IP, LRRN3, RAB2A, TMA16, USP10, ZNF519, PRPF40A, LEPROTL1, CTD-2301A4.3, ZNF177, CEP57, AC007559.1, DCC,
PSMC6, MAGED4B, PPP1R1C, CRB1, RRP15, SMN2, EMC4, TSN, CTD-3006G17.2, MRFAP1L1, C1orf52, DNAJA1, ST8SIA2, NLGN4X, NLGN4Y, ZNF292, AC007326.1, PNMA1, PAFAH1B3, SEMA6D, DYNC1LI1, FGF13, GLMN, ZNF595, RNASEH1P1
